Gene set: EPI-1526-1 (BAG1)
Species: Homo sapiens
Database: Harmonizome dataset NURSA Protein Complexes
Set type: protein complex
Association: protein-protein complex associations by identification of protein in complex recovered using IP-MS
Measurement: protein complex by immuno-precipitation followed by mass spectrometry

Genes (74):
- ACTG1 (actin gamma 1)
- ACTG2 (actin gamma 2, smooth muscle)
- ATP12A (ATPase H+/K+ transporting non-gastric alpha2 subunit)
- B3GLCT (beta 3-glucosyltransferase)
- BAG6 (BAG cochaperone 6)
- C19orf47 (chromosome 19 open reading frame 47)
- CAMP (cathelicidin antimicrobial peptide)
- CBR1 (carbonyl reductase 1)
- CCAR1 (cell division cycle and apoptosis regulator 1)
- CRBN (cereblon)
- EEF1A2 (eukaryotic translation elongation factor 1 alpha 2)
- EEF1G (eukaryotic translation elongation factor 1 gamma)
- EIF3C (eukaryotic translation initiation factor 3 subunit C)
- EIF4A2 (eukaryotic translation initiation factor 4A2)
- EXOSC2 (exosome component 2)
- FLNA (filamin A)
- HEATR5B (HEAT repeat containing 5B)
- HLA-A (major histocompatibility complex, class I, A)
- HNRNPU (heterogeneous nuclear ribonucleoprotein U)
- HSPA1B (heat shock protein family A (Hsp70) member 1B)
- HSPA5 (heat shock protein family A (Hsp70) member 5)
- HSPA6 (heat shock protein family A (Hsp70) member 6)
- HSPA8 (heat shock protein family A (Hsp70) member 8)
- HSPA9 (heat shock protein family A (Hsp70) member 9)
- HSPB1 (heat shock protein family B (small) member 1)
- JMJD7-PLA2G4B (JMJD7-PLA2G4B readthrough)
- MTMR14 (myotubularin related protein 14)
- NALF2 (NALCN channel auxiliary factor 2)
- NES (nestin)
- NKAIN3 (sodium/potassium transporting ATPase interacting 3)
- NPTXR (neuronal pentraxin receptor)
- NUCLEOLIN (nucleolin multifunctional protein)
- NUDT7 (nudix hydrolase 7)
- PBRM1 (polybromo 1)
- PCBP1 (poly(rC) binding protein 1)
- PLEKHA5 (pleckstrin homology domain containing A5)
- PSMA1 (proteasome 20S subunit alpha 1)
- PSMA4 (proteasome 20S subunit alpha 4)
- PSMA7 (proteasome 20S subunit alpha 7)
- PSMB1 (proteasome 20S subunit beta 1)
- PSMB5 (proteasome 20S subunit beta 5)
- PSMC5 (proteasome 26S subunit, ATPase 5)
- PSMD4 (proteasome 26S subunit ubiquitin receptor, non-ATPase 4)
- RCN2 (reticulocalbin 2)
- RIC1 (RIC1 partner of RAB6A GEF complex)
- RPL10A (ribosomal protein L10a)
- RPL13 (ribosomal protein L13)
- RPL22 (ribosomal protein L22)
- RPL37A (ribosomal protein L37a)
- RPL38 (ribosomal protein L38)
- RPS17 (ribosomal protein S17)
- RPS3 (ribosomal protein S3)
- RPS4X (ribosomal protein S4 X-linked)
- SESN1 (sestrin 1)
- SEZ6L2 (seizure related 6 homolog like 2)
- SLC25A5 (solute carrier family 25 member 5)
- TIMM13 (translocase of inner mitochondrial membrane 13)
- TOP2A (DNA topoisomerase II alpha)
- TRMT112 (tRNA methyltransferase activator subunit 11-2)
- TUBA3E (tubulin alpha 3e)
- TUBB (tubulin beta class I)
- TUBB2A (tubulin beta 2A class IIa)
- TUBB4B (tubulin beta 4B class IVb)
- TUBB6 (tubulin beta 6 class V)
- UBA52 (ubiquitin A-52 residue ribosomal protein fusion product 1)
- UBL4A (ubiquitin like 4A)
- UBQLN1 (ubiquilin 1)
- UBQLN4 (ubiquilin 4)
- UPF1 (UPF1 RNA helicase and ATPase)
- UTS2B (urotensin 2B)
- VCP (valosin containing protein)
- WBP2 (WW domain binding protein 2)
- YBX3 (Y-box binding protein 3)
- ZNF415 (zinc finger protein 415)
